NSC 60041
Homo sapiens, DSigDB

Evidence: PubChem bioassay activity

Targets (7):
- ABCC1 (ATP binding cassette subfamily C member 1 (ABCC1 blood group))
- ADAM17 (ADAM metallopeptidase domain 17)
- GFER (growth factor, augmenter of liver regeneration)
- IL1B (interleukin 1 beta)
- PLA2G3 (phospholipase A2 group III)
- TAAR1 (trace amine associated receptor 1): EC50 1.419 uM; IC50 5.206 uM
- TDP1 (tyrosyl-DNA phosphodiesterase 1): Potency 23.1093 uM
